chaperonin mediated protein folding (II) (M204.1)
Homo sapiens, Blood transcription modules (Li and others, 2014)

Genes (10):
VBP1 CCT6A CCT7 CCT5 CCT8 CCT2 CCT4 PFDN4 PFDN5 CCT3
